# Gingival hyperkeratosis

Organism: Homo sapiens
Source: Human Phenotype Ontology gene annotations

Hyperkeratosis of the gingiva.

Genes with this phenotype in their diseases (1):
- ADAMTS2 (ADAM metallopeptidase with thrombospondin type 1 motif 2): Ehlers-Danlos syndrome, dermatosparaxis type (OMIM:225410, 2/2)

Identifier: HP:0000222
Synonyms: Hyperkeratosis, gingival
Parent terms: is a Abnormal gingiva morphology; is a Hyperkeratosis
